# WAY-613823

Organism: Homo sapiens
Source: Probes & Drugs

Targets (4):
- KMT2A (lysine methyltransferase 2A): biochemical pActivity 4.5
- MEN1 (menin 1): biochemical pActivity 4.5
- MRGPRX2 (MAS related GPR family member X2): biochemical pActivity 5.93
- RORC (RAR related orphan receptor C): biochemical pActivity 5.38
